arrhythmogenic right ventricular dysplasia 5
Xenopus laevis, Alliance of Genome Resources disease annotations

An arrhythmogenic right ventricular dysplasia that has material basis in heterozygous mutation in the TMEM43 gene on chromosome 3p25.

Identifier: DOID:0110074
Synonyms: arrhythmogenic right ventricular cardiomyopathy 5; ARRHYTHMOGENIC RIGHT VENTRICULAR CARDIOMYOPATHY, TYPE 5; arrhythmogenic right ventricular dysplasia, type 5; ARVC5; ARVD5; familial arrhythmogenic right ventricular dysplasia 5
Parent terms: is a arrhythmogenic right ventricular cardiomyopathy; is a autosomal dominant disease
Evidence codes: IEA electronic annotation

Associated genes (1):
- tmem43.L (transmembrane protein 43 L homeolog): implicated via orthology, IEA based on TMEM43 (Hsa)
